Organism: Homo sapiens
Source: miEAA, GO Annotations indirect mature

microRNAs (90):
hsa-miR-5089-5p, hsa-miR-4694-5p, hsa-miR-454-5p, hsa-miR-450a-1-3p, hsa-miR-548u, hsa-miR-6069, hsa-miR-425-5p, hsa-miR-4425, hsa-miR-891a-3p, hsa-miR-4801, hsa-miR-520c-3p, hsa-miR-5584-5p, hsa-miR-224-3p, hsa-miR-3622b-5p, hsa-miR-4694-3p, hsa-miR-186-5p, hsa-miR-302b-3p, hsa-miR-4752, hsa-miR-6077, hsa-miR-6512-5p, hsa-miR-3147, hsa-miR-519d-3p, hsa-miR-4707-3p, hsa-miR-548f-3p, hsa-miR-150-5p,
hsa-miR-373-3p, hsa-miR-4731-5p, hsa-miR-8087, hsa-miR-4731-3p, hsa-miR-4436a, hsa-miR-4794, hsa-miR-3938, hsa-miR-6750-5p, hsa-miR-6506-5p, hsa-miR-520a-3p, hsa-miR-4302, hsa-miR-6739-5p, hsa-miR-302a-3p, hsa-miR-644a, hsa-miR-520g-3p, hsa-miR-17-5p, hsa-miR-9500, hsa-miR-4668-5p, hsa-miR-892b, hsa-miR-664a-5p, hsa-miR-20a-5p, hsa-miR-526b-3p, hsa-miR-6733-5p, hsa-miR-548az-3p, hsa-miR-3153,
hsa-miR-3133, hsa-miR-7108-3p, hsa-miR-7151-3p, hsa-miR-548e-3p, hsa-miR-520h, hsa-miR-6822-5p, hsa-miR-548a-3p, hsa-miR-4289, hsa-miR-541-5p, hsa-miR-106a-5p, hsa-miR-506-5p, hsa-miR-4700-3p, hsa-miR-186-3p, hsa-miR-93-5p, hsa-miR-106b-5p, hsa-miR-7-5p, hsa-miR-7161-5p, hsa-miR-6504-3p, hsa-miR-302e, hsa-miR-522-3p, hsa-miR-4707-5p, hsa-miR-6883-3p, hsa-miR-512-3p, hsa-miR-5589-5p, hsa-miR-302c-3p,
hsa-miR-619-5p, hsa-miR-520b-3p, hsa-miR-6833-5p, hsa-miR-302d-3p, hsa-miR-520d-3p, hsa-miR-3688-5p, hsa-miR-372-3p, hsa-miR-1261, hsa-miR-670-3p, hsa-miR-3190-3p, hsa-miR-520e-3p, hsa-miR-548ar-3p, hsa-miR-5000-3p, hsa-miR-6778-3p, hsa-miR-20b-5p

microRNA set: D-lactate dehydrogenase (cytochrome) activity (GO:0004458)
